# LSM2

Organism: Saccharomyces cerevisiae
Source: YeastEnrichr library PPI Hubs BioGRID 2018
Set type: interaction partners of the named gene

Genes (91):
- RPB7 (DNA-directed RNA polymerase II subunit RPB7)
- DBP1 (putative DEAD-box ATP-dependent RNA helicase DBP1)
- PEX8 (Pex8p)
- SNU114 (U5 snRNP GTPase SNU114)
- SOV1 (Sov1p)
- BRR2 (ATP-dependent RNA helicase BRR2)
- RAD18 (E3 ubiquitin-protein ligase RAD18)
- MAK31 (Mak31p)
- YGL185C (putative hydroxyacid dehydrogenase)
- TRIM27
- XRN1 (chromatin-binding exonuclease XRN1)
- ULS1 (translocase ULS1)
- MTR3 (exosome non-catalytic core subunit MTR3)
- CSM2 (Csm2p)
- SMB1 (mRNA splicing protein SMB1)
- LSM7 (Sm-like protein LSM7)
- PGK1 (phosphoglycerate kinase)
- EDC3 (Edc3p)
- RPN6 (proteasome regulatory particle lid subunit RPN6)
- YLR126C (putative amidotransferase)
- TPT1 (tRNA 2'-phosphotransferase)
- SMD1 (mRNA splicing protein SMD1)
- BUD20 (Bud20p)
- YOL163W (uncharacterized protein)
- LSM5 (RNA-binding protein LSM5)
- CDC39 (CCR4-NOT core subunit CDC39)
- IRC20 (E3 ubiquitin-protein ligase IRC20)
- CDC33 (translation initiation factor eIF4E)
- PDR17 (phosphatidylinositol transporter)
- ADE5
- DHH1 (DExD/H-box ATP-dependent RNA helicase DHH1)
- HFA1 (acetyl-CoA carboxylase HFA1)
- SEC21 (coatomer subunit gamma)
- YPS1 (aspartyl protease)
- LSM6 (U4/U6-U5 snRNP complex subunit LSM6)
- RPS28A (40S ribosomal protein eS28 RPS28A)
- GCD11 (translation initiation factor eIF2 subunit gamma)
- PRP24 (U6 snRNP complex subunit PRP24)
- WHI2 (Whi2p)
- PRP4 (U4/U6-U5 snRNP complex subunit PRP4)
- SRO7 (Rab GTPase-binding protein SRO7)
- PRP38 (U4/U6-U5 snRNP complex subunit PRP38)
- RNR3 (ribonucleotide-diphosphate reductase subunit RNR3)
- DCP2 (decapping enzyme complex catalytic subunit)
- PRP19 (E3 ubiquitin-protein ligase PRP19)
- GDB1 (bifunctional 4-alpha-glucanotransferase/amylo-alpha-1,6-glucosidase)
- PUB1 (Pub1p)
- SWD1 (COMPASS subunit protein SWD1)
- SNU66 (U4/U6-U5 snRNP complex subunit SNU66)
- RPS28B (40S ribosomal protein eS28 RPS28B)
- SSN3 (cyclin-dependent serine/threonine protein kinase SSN3)
- AIR2 (TRAMP complex RNA-binding subunit)
- FAR1 (cyclin-dependent protein serine/threonine kinase inhibiting protein FAR1)
- PAB1 (polyadenylate-binding protein)
- TEF2 (translation elongation factor EF-1 alpha)
- SME1 (mRNA splicing protein SME1)
- PET127 (Pet127p)
- LSM1 (Lsm1p)
- VAM6 (Vam6p)
- SMD2 (mRNA splicing protein SMD2)
- CLF1 (Clf1p)
- TEF1 (translation elongation factor EF-1 alpha)
- PAT1 (deadenylation-dependent mRNA-decapping factor PAT1)
- DCN1 (NEDD8 ligase DCN1)
- SEC5 (exocyst subunit SEC5)
- NOT3 (CCR4-NOT core subunit NOT3)
- NAB2 (mRNA-binding protein NAB2)
- NEO1 (aminophospholipid-translocating P4-type ATPase NEO1)
- DOT1 (histone methyltransferase DOT1)
- DCP1 (Dcp1p)
- RPB4 (DNA-directed RNA polymerase II subunit RPB4)
- LSM3 (U4/U6-U5 snRNP complex subunit LSM3)
- RPL41A (60S ribosomal protein eL41 RPL41A)
- SEF1 (Sef1p)
- SNR6 (ncRNA)
- PRP31 (U4/U6-U5 snRNP complex subunit PRP31)
- RIC1 (Ric1p)
- SCD6 (Scd6p)
- MFA2 (mating pheromone a)
- LSM8 (U4/U6-U5 snRNP complex subunit LSM8)
- RPL36B (60S ribosomal protein eL36 RPL36B)
- PRP3 (U4/U6-U5 snRNP complex subunit PRP3)
- BFR1 (Bfr1p)
- BEM3 (GTPase-activating protein BEM3)
- SMY2 (Smy2p)
- GYP5 (GTPase-activating protein GYP5)
- BCH1 (exomer complex subunit)
- YRA1 (RNA-binding protein YRA1)
- PRP8 (U4/U6-U5 snRNP complex subunit PRP8)
- LSM4 (U6 snRNA complex subunit LSM4)
- PRP6 (U4/U6-U5 snRNP complex subunit PRP6)
